Organism: Homo sapiens
Source: ChEA3 tissue library, liver
Content: genes co-expressed with the factor in samples of this tissue

Co-expressed genes (300):
ZNF83, SDK2, TESMIN, PXDNL, NKAIN1, TBC1D9, ERBB4, RP11-557C9.1, CST9, GPR139, TRPS1, PRLR, CTD-2008P7.6, RP11-575N15.1, BRIX1P1, GATA3, TNRC18P1, ZNF701, RGS22, RP11-88E18.1, RP11-16O13.1, ZNF107, RIMS1, ZNF528, ZNF808,
BPTF, THSD4, PGR, HIVEP3, TEAD2, HCAR1, CHCHD3P1, NHLH2, ITIH6, DACH1, SLC39A6, PRR36, PRR12, ZNF138, CTD-2046J7.1, ZNF92, CTPS2, WASF5P, RP11-124L9.2, ARHGAP35, ESR1, ZNF880, RAD17P1, HNRNPA1P14, MED13L,
SYCP2, IRX5, ZNF135, VWA2, ZNF766, PHF21B, ELAPOR1, ZNF737, ARSG, KDM5B, PIK3R3, RP11-486B10.4, ZNF611, PRKACB, MRTFB, ZNF473, MTA3, GRAMD4P8, MNMIP1, ZNF160, ZNF836, ZNF827, ZNF525, SRGAP1, PPM1D,
ZNF415P1, ZNF532, ABO, ZNF680P1, ANKRD50, ZNF43, EVL, MYB, ZMYND8, HOXB13, PROB1, BCAS3, ARHGAP8, ARID2, RP11-376N17.4, ZFHX2, SLC4A7, SYTL2, TANC2, LRGUK, APPBP2, CASZ1, ZNF137P, INPP4B, RP11-115D7.3,
TPSG1, RP11-1264N5.1, NCOA6, ZNF14, BCL2, ZNF607, ARHGEF38, AC012513.4, ZNF609, FAM222B, KB-1562D12.2, ZFP82, HEATR6, ZNF415, CACNG4, IGF1R, MYO6, SRPK2, LATS1, ZNF432, TLK2, PBX1, SIX4, SERTAD4, CDKL5,
KAT6B, GUSBP3, MED13, ZNF606, NCKAP5, RP11-497H16.5, ZNF480, INPP5J, ARID1A, RERE, KMT2C, SLC35E2B, MAST2, ZNF439, MPPED2, PREX1, USP17L19, ZNF677, RP5-981L23.2, ARFGEF3, ALMS1, ADCY1, GLRB, CRACR2A, CSRNP2,
TTC3, NPEPPS, ZNF431, RUNX1, LL0XNC01-240C2.1, CACNA2D2, VAV3, CELSR2, MTCL2, ZNF671, CELSR1, EP300, PCDHGA5, H2BW2, SIPA1L3, PIAS3, KLF8, TMSB15B, PCDHA9, CCNG2, AC004813.1, RP11-1396O13.1, ZNF813, ZNF347, CBX1P2,
ZNF91, RP11-98J23.1, RP11-269G24.8, RABGAP1, ARHGAP32, GREB1L, SYNGAP1, ZNF93, ZNF555, SPDEF, KIAA0753, ZNF8, MTND2P31, SMG6, CH17-64J14.4, CD44, SPACA6, TPM3P9, PHF21A, ZNF134, ZNF256, TFCP2L1, ZNF486, CA12, CAPN13,
CAPRIN1, NUFIP2, ZNF264, SLC25A39P1, VPS37C, NAALADL2, C20orf96, REPS2, ZNF630, ZNF253, ZBED4, RP11-311D14.1, CHD6, ZNF117, ZBTB40, DISP3, LRRC49, ANKRD36, CMYA5, CTD-2331H12.5, SNRNP70, ZNF440, ZNF625, FMN1, CEP89,
ZNF644, ZNF708, UBN2, CREB3L2, ZFP28, ZNF793, AL050303.11, TMC4, RP11-255H23.2, ZNF776, ZNF738, DPF2, GPR161, ZNF391, FOXA1, ZNF260, NSD3, TBC1D20, ZNF286A, NAV1, DNAJC18, ZNF875, EFCAB7, LINC02210, LDLRAD3,
CNOT4, FLNB, RP11-382A20.3, ZSCAN12, CEP126, SLC37A3, GALNT7, SPTLC2, CCDC160, TSPYL3, ZNF551, QSER1, PCDHGB1, ZNF28, OR4C5, BCL9, STK39, ZNF195, SPATS2, ADGRV1, FTH1P2, NSD1, LHFPL2, MAPT, ERMP1,
ARL10, ZNF765, ADAM22, SOS1, ZNF626, GARIN3P1, PPM1J, CNOT3, CTD-2583A14.11, GON4L, SLC4A8, MYEF2, RPGRIP1L, FNBP1L, MOSPD2, SCAF8, FAM227A, AL121578.5, ARHGAP22, FRYL, ZNF418, ARFGEF1, SPICE1, RP11-75A9.3, KDM4B

Transcription factor: ZNF610 (zinc finger protein 610)
